Regulator: Eya4 (EYA transcriptional coactivator and phosphatase 4)
Species: Mus musculus
Database: RegNetwork

Targets (1):
- Six1 (sine oculis-related homeobox 1)
